Organism: Homo sapiens
Source: Human Phenotype Ontology gene annotations

Genes with this phenotype in their diseases (1):
- SLC10A2 (solute carrier family 10 member 2): bile acid malabsorption, primary, 1 (OMIM:613291, 1/1)

Phenotype: Increased fecal bile acid
Elevated amount of bile acids in the feces.
Identifier: HP:0034043
Parent terms: is a Abnormal stool composition
